Organism: Homo sapiens
Source: PANTHER Pathway, Enrichment Map gene sets

Genes (1):
HDC

Pathway: Histamine synthesis
Identifier: P04387
